endocytosis: normal
Saccharomyces cerevisiae S288C, Saccharomyces Genome Database phenotype annotations

The uptake and delivery of external materials or membrane constituents by the invagination of a small region of the plasma membrane to form a new membrane-bounded vesicle.

Genes whose perturbation gives this phenotype (1):
- YPK1 (serine/threonine protein kinase YPK1): dominant negative, classical genetics PMID:15820214
